peroxisome biogenesis disorder 6A
Danio rerio, Alliance of Genome Resources disease annotations

A Zellweger syndrome that has material basis in homozygous or compound heterozygous mutation in the PEX10 gene on chromosome 1p36.

Identifier: DOID:0080481
Synonyms: PBD6A; Peroxisome Biogenesis Disorder 6A (Zellweger)
Parent terms: is a peroxisomal biogenesis disorder; is a Zellweger syndrome
Evidence codes: IEA electronic annotation

Associated genes (1):
- pex10 (peroxisomal biogenesis factor 10): implicated via orthology, IEA based on PEX10 (Hsa)
